Asthma, allergic_Bronchial epithelium_GSE3004
Homo sapiens, Harmonizome dataset GEO Signatures of Differentially Expressed Genes for Diseases

Study: GSE3004
Link: http://www.ncbi.nlm.nih.gov/geo/query/acc.cgi?acc=GSE3004
Set type: disease perturbation
Association: gene-disease associations by differential expression of gene following disease perturbation
Measurement: gene expression by microarray

Increased expression (300):
CCL2, SLC25A26, LILRA2, CAV3, CCDC88C, DLC1, S100A8, MMP13, IER3, SLC22A14, FCN1, S100A9, EIF5AL1, LOC100506699, MYOM1, MAPK8, ELF5, DCHS1, L1CAM, LIFR, NFKB2, CSF3R, HRH1, NAT2, TNFRSF1B,
TNFSF11, TCF21, TFF1, DSCR4, HTR6, MIR22HG, IL1B, LINC00588, CDA, MYL3, CYP2A13, B4GALNT1, IL15RA, GUCY2F, S100A2, PTGIS, CAV1, SLC12A3, KRT17, CCIN, PGM5, IGFBP3, FGF12, MTRF1L, NELL1,
ARID5A, PLEK, GZMB, MYBPC3, LMTK1, ZFP36, FADS2, DDIT3, CD5L, TNNT2, SLC15A1, HABP4, MTHFD2, ATP6V1E1, PRORP, INSL4, GPRC5A, IGLL1, TPH1, FGL1, TENM1, BEST1, KRT6A, SFN, PDE1B,
FAM13C, PI15, FAM216A, TAF1A, DSG1, CST7, BTN2A1, TSHR, ISG20, HSPB2, EHD1, FGFBP1, ACTG1, SPATA31F2P, CXCR2, MAPK4, DES, MUSK, CD69, IL1R2, LDHA, GUCY1B1, EMP1, CRYGD, PLAT,
RELN, SLC17A2, HS3ST1, RGS2, SERPINB8, LINC01587, SOCS1, SLC6A11, SLC9A7, SNN, IHH, GFAP, FANCC, CHI3L1, STK38L, TGDS, NFKBIA, HMGCS1, SLC7A5, CCDC22, GRAP, ERG, MAGEA5P, CCK, CKMT2,
DACH1, IL1RN, LGALS4, ADRA1B, PTP4A3, G0S2, NDRG1, LMNA, FLOT1, ADGRE1, GPR12, KRT37, TASOR, ALDH1A3, SPRR1A, PROZ, GHRHR, CXCR1, UPK2, RASSF9, JMJD6, CDK5R1, ICAM1, TRIM9, MAGEA12,
CNOT9, EPHB1, PPP1R1A, DIAPH1, TNFAIP6, MMP7, SRF, DGCR11, TNFAIP3, PON1, CDH8, BCL2A1, ART4, SBNO2, OLFM1, SOCS3, HBZ, DRD4, AQP9, IRGC, CTRB2, SPARCL1, SYNGR3, UNC93A, HSD17B6,
FPR2, APBA1, LCP2, CD55, EPO, CA3, SLC2A3, WARS1, IFITM3, MOCS3, S100P, MAFK, ATP10A, SPINK5, GAST, RAD51, FBLN5, IL17A, HTR2C, AK4, PIK3CG, CKAP4, OSMR, TMEFF1, ADRA1D,
CHRNB3, AKAP5, KLHL4, RAB3GAP2, GLRA3, PHLDA2, NR4A1, PRSS53, PTHLH, ARHGEF5, SERPINA3, MAFF, SLC39A14, MAP2, CALCA, CCN3, JUNB, ADORA3, TNNC1, IL6, TFDP1, CD84, EFNA1, ASPA, ZEB1,
COL11A2, ATP1A3, FMOD, SPINT3, MYL9, IGSF6, DOK5, MAGEB4, FKBP6, HIVEP2, SPATA2L, HBB, PCSK2, PDZK1IP1, ART1, HESX1, PLA2G5, SOD2, EPB42, SOX10, SERPINB1, ADRA2C, MXD1, ZFY, NECTIN2,
LDLR, SLC39A8, PKP4, CREB5, LOC143286, GNA15, NOP16, STK4, SPATA31C2, STOM, RAPGEF3, SPEG, UGT2B17, TNNC2, BCRP2, PITPNB, SLC19A1, MMP12, LAMB3, ELL, FOS, NAPG, SEMA4D, POU4F2, GCNT1,
EPHA4, NFIL3, DNM1, CCL4, NDUFV2, TM4SF4, STIP1, SLC26A4, LMNB1, IL18R1, KRT18, NAMPT, ADAM19, HSPB6, CCL20, MANF, DAPK3, CCNC, CCL3, TAL1, MAT1A, TM4SF1, FUT7, SELP, KRT83

Decreased expression (300):
DAAM2, ITGA8, KCNJ2, NFKBIL1, GRIN2C, OMD, F2, IPO8, FBN2, TRAIP, DNM3, LOC1720, GSTM3, ZNF423, XYLB, CABP1, HTR2B, NMU, SH2D1A, PTGFR, ALG13, MFGE8, DBP, NOS1AP, PEX12,
NUDT13, RBBP7, EFR3B, REG1A, SSTR4, BGLAP, DDIT4, PRSS3, SLIT3, PRMT2, MANBA, SEMA4F, TTC22, AGTR2, HOXD9, RPS28, CSF1R, TNN, PDE12, FMO6P, GAL, MEOX1, CCDC144A, KRT20, ATM,
CEBPA, C3AR1, NDRG4, TP63, MYOC, FGF6, ZNF507, PTH, POM121L2, DNAJC6, CCT6B, CYP7A1, SV2C, NPY6RP, DSC1, TNFSF8, AAK1, CHM, SPINK4, HTR1D, PP14571, ABCD1, RIT2, FRZB, PLA2G10,
SIGLEC7, ARK2N, PANX1, IL3RA, KCNJ1, TGM4, SIPA1, CHMP7, SMPDL3A, NPY2R, KLHL23, SLC5A4, EDN3, PCDHGA12, HUS1, BBOX1, C5AR1, MYOD1, CHP1, SPARC, GTF2H2, GFRA1, C22orf31, RNFT2, SRY,
KRT15, FABP3, BAX, KCNB1, F9, FDX1, MYLK, PER1, PLG, CHRM3, GCHFR, CCNE1, SCGN, CHRNB1, H3C10, CARTPT, VSIG4, LYST, PAH, ABCC4, TSPAN7, CDKN2C, SPTA1, BCKDHB, DISC1,
PRM2, FOLR3, GUCY2D, MMP17, RUNX1T1, LINC00667, CDH12, TNNI2, KLK8, EPB41, ATP6AP2, EIF2B1, GPM6A, RBP4, CHGA, EFS, ZNF197, BCLAF3, PDE6H, IVD, ANGPT1, URB1, CASP5, CBL, CCL23,
BST1, DYNC1I1, SSTR3, ABCG2, XDH, TTC39A, OLFML1, FTL, CCR9, MAP4K5, MSTN, FBXW10B, FBLN1, STARD13, CD160, NID1, WDHD1, CFHR2, KIFC3, ATP6V0E2, ACP3, MTNR1B, CDK5, CYLC2, GCKR,
GABRD, LRRC17, AZGP1, CHKB, SERPINC1, PLA2G15, SPOCK3, ZBTB16, ASPH, KBTBD11, KANK3, ZSCAN12, TACR2, SMAD6, MLLT1, COL9A3, GPR171, POU1F1, DAPK1, ETV4, PAX2, CDH6, SEC61A1, AURKA, CMA1,
ZPR1P1, GBX2, REG1CP, TYRP1, MPO, RRP8, ATP6V1H, XRCC3, ALOX15B, MBTPS2, ZNF202, HMOX1, SLC12A5, OR7A5, LTA4H, TNKS, RNF216, PTPRS, LOC284244, LPAR4, VENTXP7, KIAA0485, EGR4, ABCB10, TOX,
MAD1L1, FAM131B, KLF12, SOD3, CRHBP, NOX1, AJAP1, CELP, RENBP, IFNA4, MELK, GJB1, BAIAP3, SV2B, SGCB, IL23A, COL5A2, ICAM5, FILIP1L, SLC17A3, SERPINA1, GSTA1, TSPAN4, ACYP2, ENG,
DEFA6, ETFB, KIAA0509, MBL1P, SLC12A1, ZBTB6, CD68, PDE4C, GPNMB, CATR1, PDHA2, LOC730101, MAGEB1, ANO3, MAN2B2, TKTL1, SEMA3E, BLNK, S1PR2, CLTCL1, ACOX2, HTR7, NPTXR, SPAG5, FLT4,
CD163, AIPL1, CDKN3, SERPIND1, C8B, GPA33, IPO9, SSX5, ASF1A, TNFRSF17, PDK2, ZNF711, CAPG, KCTD7, QPRT, CEACAM8, IFI30, ACOT8, PLA2G6, ART3, AIF1, ZNF200, AOC3, CD28, KIF5A
